Gene list: clasp2
Organism: Homo sapiens
Source: Harmonizome dataset GeneRIF Biological Term Annotations
Set type: biological term
Association: gene-biological term associations from literature-supported statements describing functions of genes
Measurement: association by literature curation
cytoplasmic linker associated protein 2.  (NCBI Entrez Gene Database, 23122)

Genes (12):
- ABL1 (ABL proto-oncogene 1, non-receptor tyrosine kinase)
- ARPP21 (cAMP regulated phosphoprotein 21)
- CDK1 (cyclin dependent kinase 1)
- CLASP1 (cytoplasmic linker associated protein 1)
- CLASP2 (cytoplasmic linker associated protein 2)
- EPB41 (erythrocyte membrane protein band 4.1)
- FEZ1 (fasciculation and elongation protein zeta 1)
- GSK3B (glycogen synthase kinase 3 beta)
- MAPRE1 (microtubule associated protein RP/EB family member 1)
- NEK1 (NIMA related kinase 1)
- PLK1 (polo like kinase 1)
- SLC2A4 (solute carrier family 2 member 4)
